Organism: Homo sapiens
Source: SignatureDB (Staudt laboratory)

Genes (27):
- C1QBP
- CDK6
- CTPS1
- CYP2B6
- ENO1
- GARS1
- GNG10
- GOT1
- GSTO1
- HSP90AA1
- ID2
- IER3
- ISG15
- MANF
- MAPKAPK3
- MAT2A
- MTHFD1
- NAMPT
- NME1
- NOLC1
- PA2G4
- PAICS
- PRMT1
- TXN
- TXNRD1
- UCK2
- YES1

Gene list: TCELL CYTOKINE INDUCED PROLIF
